GO term: actin severing activator activity
Species: Macaca mulatta
Database: Gene Ontology annotations
Description: Binds to and increases the activity of a actin severing protein.
Identifier: GO:0000513
Parent terms: is a molecular function activator activity
Aspect: molecular function
Evidence codes: IEA electronic annotation

Genes annotated directly (1):
- WDR1 (WD repeat domain 1): enables, IEA
